THOC6 (Homo sapiens): relations recorded in MSigDB transcription factor motif sets

THOC6 has its expression controlled by EGR1; EGR2; EGR3; GTF2A1; GTF2A2; HNF1A; JUN; MAZ; MEF2A; PAX4; PBX1; SP1.